methotrexate binding
Escherichia coli K-12, Gene Ontology annotations

Binding to methotrexate, an antineoplastic antimetabolite with immunosuppressant properties. It is an inhibitor of tetrahydrofolate reductase and prevents the formation of tetrahydrofolate, necessary for synthesis of thymidylate, an essential component of DNA.

Identifier: GO:0051870
Parent terms: is a carboxylic acid binding; is a heterocyclic compound binding
Aspect: molecular function
Evidence codes: IMP mutant phenotype

Genes annotated directly (1):
- folA (dihydrofolate reductase): enables, IMP PMID:9012674
